Organism: Sus scrofa
Source: Gene Ontology annotations
Aspect: cellular component
Evidence codes: IBA biological aspect of ancestor; IEA electronic annotation; ISS sequence or structural similarity

Genes annotated directly (4):
- SNRPE (small nuclear ribonucleoprotein polypeptide E): part of, IEA; ISS
- ERH (ERH mRNA splicing and mitosis factor): part of, IEA; ISS
- SNRPD2 (small nuclear ribonucleoprotein D2 polypeptide): part of, ISS
- WDR77 (WD repeat domain 77): part of, IBA; IEA

Genes annotated directly: part of, IEA (7):
CLNS1A, COPRS, LOC100624586, RIOK1, SNRPD1, SNRPF, SNRPG

GO term: methylosome
A large (20 S) protein complex that possesses protein arginine methyltransferase activity and modifies specific arginines to dimethylarginines in the arginine- and glycine-rich domains of several spliceosomal Sm proteins, thereby targeting these proteins to the survival of motor neurons (SMN) complex for assembly into small nuclear ribonucleoprotein (snRNP) core particles. Proteins found in the methylosome include the methyltransferase JBP1 (PRMT5), pICln (CLNS1A), MEP50 (WDR77), and unmethylated forms of SM proteins that have RG domains.
Identifier: GO:0034709
Synonyms: 20S methylosome; 20S methyltransferase complex
Parent terms: is a methyltransferase complex; part of cytoplasm
